Organism: Danio rerio
Source: Gene Ontology annotations
Aspect: cellular component
Evidence codes: EXP inferred from experiment; IBA biological aspect of ancestor; IEA electronic annotation; ISS sequence or structural similarity

Genes annotated directly (2):
- aspnat (aspartate N-acetyltransferase): is active in, IBA | located in, ISS; IEA
- plaat1 (phospholipase A and acyltransferase 1): located in, EXP PMID:33854238; IEA

Genes annotated directly: located in, IEA (52):
si:ch73-141c7.1 sfxn2 coq10a pln1 sfxn5b apooa coa3b yme1l1a rnf144b abcb8 ppox abhd6a kmo abhd6b atpsckmt hsd3b1 pet100 bnip4 timm21 cyp11c1 stard13a cox14 slc25a15b dlc1 gper1
yme1l1b timmdc1 mt-atp8 ccdc90b bnip3 abcb10 slmapa stard13b ndufab1b tap2a prkcaa pln2 tmem126a si:dkey-21c1.4 kif28 atp5mk coq8ab sfxn5a mcur1 cyp11a1.2 cox10 card19 tmx1 atp5mf htra2-15
gpam coq10b

Genes annotated directly: located in, ISS; IEA (12):
becn1, slc30a9, zdhhc8b, flvcr2a, tmx2a, coq8b, flvcr2b, slc25a48, tmx2b, coq8aa, zgc:112052, ubiad1

Genes annotated directly: located in, ISS (5):
- agk (acylglycerol kinase)
- micu1
- oma1 (OMA1 zinc metallopeptidase)
- slc39a9 (solute carrier family 39 member 9)
- smpd5 (sphingomyelin phosphodiesterase 5)

Genes annotated directly: is active in, IBA (17):
aifm2, cox7a1, cox7a2b, cox7a2l, ifi27.2, ifi27.3, ifi27.4, ifi27.6, ifi27.7, ifi27.8, opa1, plekhn1, sdhb, slc25a28, tafazzin, tmem14ca, tmem70

Further genes annotated to more specific terms (257):
synj2bp, mfn2, uqcc6, tmem160, slc25a25a, cpt1aa, phb1, ndufb5, si:dkey-22n8.3, si:ch211-127i16.2, mt-co3, slc25a38a, mapkap1, uqcc3, star2, pam16, tomm40, rhot1a, slc25a40, mief2, slc25a18, tomm20b, usp30, slc44a2, slc25a23a,
src, cisd2, micu3b, sco2, cpt1b, mrpl4, mgst1.2, mtfp1, rnf185, mffb, cox5bb, si:dkey-88p24.11, rhot2, mpv17, slc25a36b, abcb7, cox6c, gatm, pisd, pi4kb, marc1, slc30a2, ndufaf6, timm22, si:dkey-32e23.4,
flvcr1, bcl2b, timm50, mrps18a, abcb6b, ptpmt1, coq4, pld6, eral1, si:dkey-251i10.1, tomm5, miga2, tomm6, mt-nd2, ndufs4, timm9, mims1a, bcs1l, tmem177, stard7, phb2b, sdhdb, ckmt2a, nnt, mpc1,
spata18, ndufa3, abcb6a, gdap1l1, chchd3b, slc25a25b, sfxn4, phb2a, qtrt2, slc25a10a, atp5f1c, alas2, micu3a, vps13a, tmem11, nme3, timm8a, si:dkey-85n7.8, afg3l1, slc25a13, mt-nd4, pgam5, mims1b, atp5f1e, mfn1a,
letmd1, slc25a22b, zgc:172295, slc25a29, mt-nd3, smdt1b, mfn1b, ndufb11, maoa, armc1l, uqcrq, slc25a46, mcu, bcl2l16, mrpl16, uqcr10, letm2, chchd6a, coq6, dnajc11b, slc25a35, slc25a23b, miga1, tigarb, stmp1,
mpv17l2, rmdn3, letm1, boka, slc25a39, slc25a24, nme6, cibar1, timm17b, cox6a1, cyp2u1, atpaf1, cox5ab, ndufa4l2a, nnt2, slc25a34, slc25a51b, armc10, spg7, slc25a47a, hccsa.2, mavs, mtg1, sdhda, dnm1l,
tmem223, cox15, parla, tmem186, gck, fpgs, marchf5l, slc25a1b, chchd3a, coa3a, micos13, sdha, timm13, fundc1, mief1, ucp2, nme4, star, twnk, parlb, coa1, cpt1ab, coa8, fis1, zgc:63569,
mffa, timm10, mt-nd5, timm10b, ndufaf5, coxfa4l3, tmem65, dnajc19, slc25a17l, mrs2, ndufs2, slc25a14, tigara, mrpl14, slc25a43, hccsa.1, cox8b, pde2a, uqcc2, smim20, mt-co1, sh3glb1b, ttc19, vat1, cox8a,
dnajc15, sh3glb1a, timm23a, grpel2, ndufa1, mt-nd1, cox18, mtx3, slc25a26, romo1, slc25a1a, oxa1l, lpin1b, smdt1a, si:ch211-140m22.7, vps13c, chdh, slc25a22a, slc25a36a, mrpl1, si:ch211-226l4.6, msto1, cox20, cpt2, mtor,
chchd6b, immp1l, atad1a, slc25a42, coxfa4b, guf1, them4, ndufaf3, atad1b, bida, slc25a47b, angel1, micu2, tamm41, immp2l, ndufc1, mrps7, cox4i1l, uqcc4, qtrt1, mrpl12, slc25a38b, coq5, si:dkey-178e17.1, hkdc1,
aifm1, mrpl3, mpc2a, slc25a33, vdac3, mrpl2, sco1

GO term: mitochondrial membrane
Either of the lipid bilayers that surround the mitochondrion and form the mitochondrial envelope.
Identifier: GO:0031966
Parent terms: is a organelle membrane; part of mitochondrial envelope
Child terms with annotated genes: mitochondrial outer membrane (84); mitochondrial inner membrane (209)
